GO term: U2-type spliceosomal complex
Species: Schizosaccharomyces pombe
Database: Gene Ontology annotations
Description: Any spliceosomal complex that forms during the splicing of a messenger RNA primary transcript to excise an intron that has canonical consensus sequences near the 5' and 3' ends.
Identifier: GO:0005684
Synonyms: major (U2-type) spliceosomal complex; major spliceosomal complex
Parent terms: is a spliceosomal complex
Child terms with annotated genes: commitment complex (9); U2-type prespliceosome (32); U2-type precatalytic spliceosome (1); U2-type catalytic step 1 spliceosome (5); U2-type catalytic step 2 spliceosome (5); U2-type post-mRNA release spliceosomal complex (3); U2-type post-spliceosomal complex (1)
Aspect: cellular component
Evidence codes: IBA biological aspect of ancestor; IDA direct assay; IEA electronic annotation; IPI physical interaction; ISO sequence orthology

Genes annotated directly (23):
- prp22 (ATP-dependent RNA helicase, spliceosomal Prp22): part of, IDA PMID:21386897; IEA
- saf4 (splicing-associated factor Saf4): part of, IDA PMID:21386897; IBA
- cwf24 (zf-C3HC4 domain-containing and GCN5-like protein cwf24): part of, IBA
- dre4 (splicing-associated factor Dre4): part of, IDA PMID:21386897
- cwf26 (protein Cwf26): part of, IDA PMID:21386897; IBA
- cwf14 (regulator Swf14): part of, IDA PMID:21386897
- cyp7 (cyclophilin family peptidyl-prolyl cis-trans isomerase Cyp7): part of, ISO
- cwf16 (splicing factor): part of, IDA PMID:21386897
- cwf21 (protein Cwf21): part of, IDA PMID:21386897
- cwf19 (protein Cwf19): part of, IDA PMID:21386897
- prp16 (ATP-dependent RNA helicase Prp16): part of, IDA PMID:21386897; IEA
- uap2 (U2 snRNP-associated protein Uap2): part of, IPI with prp2 PMID:9371883; IBA; IEA
- cwf22 (splicing factor Cwf22): part of, IDA PMID:21386897; IBA
- cwf23 (DNAJ domain protein Cwf23): part of, ISO
- saf3 (splicing-associated factor Saf3): part of, IDA PMID:21386897; IBA
- cwf12 (protein Cwf12): part of, IEA
- cwf11 (protein Cwf11): part of, IDA PMID:21386897
- cwf25 (protein Cwf25): part of, IDA PMID:21386897; IBA
- cwf18 (protein Cwf18): part of, IDA PMID:21386897; IBA
- saf2 (splicing-associated factor Saf2): part of, IDA PMID:21386897
- saf1 (splicing-associated factor Saf1): part of, IDA PMID:21386897
- sap145 (U2 snRNP-associated protein Sap145): part of, IBA
- prp43 (ATP-dependent RNA helicase Prp43): part of, IDA PMID:21386897; IEA

Further genes annotated to more specific terms (39):
- bpb1 (zinc finger-splicing factor Bpb1)
- cdc28 (ATP-dependent RNA helicase Cdc28)
- cwf10 (GTPase Cwf10)
- cwf2 (active spliceosome conformation promoter Cwf2)
- cwf3 (protein Cwf3)
- cwf4 (protein Cwf4)
- cwf5 (Prp19 complex subunit, RNA-binding Cwf5)
- cxr1 (splicing factor Cxr1)
- lea1 (U2 snRNP-associated protein Lea1)
- lsm7 (U6 snRNP-associated protein Lsm7)
- luc7 (U1 snRNP-associated protein Luc7)
- msl1 (U2 snRNP-associated protein Msl1)
- ntr1 (RNA-binding splicing factor)
- ntr2 (spliceosome complex disassembly protein Ntr2)
- prp10 (U2 snRNP-associated protein SF3B1)
- prp11 (ATP-dependent RNA helicase Prp11)
- prp12 (U2 snRNP-associated protein)
- prp18 (U5 snRNP-associated protein Prp18)
- prp19 (E3 ubiquitin-protein ligase PRP19)
- prp2 (U2 small nuclear RNA auxiliary factor small subunit, U2AF-59)
- prp39 (U1 snRNP-associated protein Prp39)
- prp40 (U1 snRNP-associated protein Prp40)
- sap114 (U2 snRNP-associated protein Sap114)
- sap49 (U2 snRNP-associated RNA-binding protein Sap49)
- sap61 (U2 snRNP-associated protein sap61)
- sap62 (U2 snRNP-associated protein Sap62)
- smb1 (Sm snRNP core protein Smb1)
- smd1 (Sm snRNP core protein Smd1)
- smd2 (Sm snRNP core protein Smd2)
- smd3 (Sm snRNP core protein Smd3)
- sme1 (Sm snRNP core protein Sme1)
- smg1 (Sm snRNP core protein Smg1)
- syf2 (SYF2 family splicing factor syf2)
- uaf2 (U2 auxiliary factor small subunit Uaf2)
- usp101 (U1 snRNP-associated protein Usp101)
- usp102 (U1 snRNP-associated protein Usp102)
- usp103 (U1 snRNP-associated protein Usp103)
- usp107 (U1 snRNP-associated protein Usp107)
- wbp4 (WW domain-binding protein 4)
